microRNA set: regulation of smoothened signaling pathway involved in dorsal/ventral neural tube patterning (GO:1901620)
Species: Mus musculus
Database: miEAA, GO Annotations indirect mature

microRNAs (3):
mmu-miR-1264-3p, mmu-miR-3963, mmu-miR-687
